Organism: Mus musculus
Source: Gene Ontology annotations
Aspect: biological process
Evidence codes: IEA electronic annotation; ISO sequence orthology; ISS sequence or structural similarity

Genes annotated directly (1):
- Afm (afamin): involved in, ISS; IEA; ISO

GO term: protein transport within extracellular region
The directed movement of proteins in the extracellular region, by means of some agent such as a transporter or pore.
Identifier: GO:0071693
Parent terms: is a protein transport; is a establishment of protein localization to extracellular region; is a protein localization to extracellular region
